# oxidoreductase activity, acting on the aldehyde or oxo group of donors, disulfide as acceptor

Organism: Caenorhabditis elegans
Source: Gene Ontology annotations
Aspect: molecular function
Evidence codes: IEA electronic annotation

Catalysis of an oxidation-reduction (redox) reaction in which an aldehyde or ketone (oxo) group acts as a hydrogen or electron donor and reduces a disulfide.

Genes annotated directly: enables, IEA (4):
- bckd-1A (2-oxoisovalerate dehydrogenase subunit alpha;2-oxoisovalerate dehydrogenase subunit alpha, mitochondrial)
- pdha-1 (Pyruvate dehydrogenase E1 component subunit alpha;putative pyruvate dehydrogenase E1 component subunit alpha, mitochondrial)
- ogdh-2 (Transketolase-like pyrimidine-binding domain-containing protein;putative 2-oxoadipate dehydrogenase complex component E1 homolog)
- ogdh-1 (2-oxoglutarate dehydrogenase, mitochondrial;oxoglutarate dehydrogenase (succinyl-transferring))

Further genes annotated to more specific terms (2):
pdhb-1, bckd-1B

Identifier: GO:0016624
Synonyms: oxidoreductase activity, acting on the aldehyde or oxo group of donors, disulphide as acceptor
Parent terms: is a oxidoreductase activity, acting on the aldehyde or oxo group of donors
Child terms with annotated genes: branched-chain 2-oxo acid dehydrogenase activity (2); oxoglutarate dehydrogenase (succinyl-transferring) activity (1); pyruvate dehydrogenase (acetyl-transferring) activity (2); 2-oxoadipate dehydrogenase activity (1)
